# skin disease

Organism: Xenopus laevis
Source: Alliance of Genome Resources disease annotations
Further genes annotated only to more specific terms: 1628
Evidence codes: IEA electronic annotation

An integumentary system disease that is located in skin.

Associated genes (39):
- igf1.L (insulin like growth factor 1 L homeolog): implicated via orthology, IEA based on IGF1 (Hsa)
- cav1.S (caveolin 1 S homeolog): implicated via orthology, IEA based on CAV1 (Hsa)
- pgm2l1.L (phosphoglucomutase 2-like 1 L homeolog): implicated via orthology, IEA based on PGM2L1 (Hsa)
- cxcl10.S (C-X-C motif chemokine ligand 10 S homeolog): marker via orthology, IEA based on CXCL10 (Hsa)
- hccs.L (holocytochrome c synthase L homeolog): implicated via orthology, IEA based on HCCS (Hsa)
- tp53.L (tumor protein p53 L homeolog): implicated via orthology, IEA based on TP53 (Hsa)
- pkp1.L (plakophilin 1 L homeolog): implicated via orthology, IEA based on PKP1 (Hsa)
- tnf.L (tumor necrosis factor L homeolog): implicated via orthology, IEA based on TNF (Hsa) | marker via orthology, IEA based on TNF (Hsa)
- rasa1.L (RAS p21 protein activator (GTPase activating protein) 1 L homeolog): implicated via orthology, IEA based on RASA1 (Hsa)
- il10.L (interleukin 10 L homeolog): marker via orthology, IEA based on IL10 (Hsa) | implicated via orthology, IEA based on IL10 (Hsa)
- hccs.S (holocytochrome c synthase S homeolog): implicated via orthology, IEA based on HCCS (Hsa)
- igf1.S (insulin like growth factor 1 S homeolog): implicated via orthology, IEA based on IGF1 (Hsa)
- pomp.L (proteasome maturation protein L homeolog): implicated via orthology, IEA based on POMP (Hsa)
- mmp9.2.S (matrix metallopeptidase 9 gene 2 S homeolog): marker via orthology, IEA based on MMP9 (Hsa)
- pgm2l1.S (phosphoglucomutase 2-like 1 S homeolog): implicated via orthology, IEA based on PGM2L1 (Hsa)
- fermt1.S (FERM domain containing kindlin 1 S homeolog): implicated via orthology, IEA based on FERMT1 (Hsa)
- fgfr2.S (fibroblast growth factor receptor 2 S homeolog): implicated via orthology, IEA based on FGFR2 (Hsa)
- fgfr2.L (fibroblast growth factor receptor 2 L homeolog): implicated via orthology, IEA based on FGFR2 (Hsa)
- tnf.S (tumor necrosis factor S homeolog): implicated via orthology, IEA based on TNF (Hsa) | marker via orthology, IEA based on TNF (Hsa)
- cyld.L (CYLD lysine 63 deubiquitinase L homeolog): implicated via orthology, IEA based on CYLD (Hsa)
- sod2.L (superoxide dismutase 2 L homeolog): implicated via orthology, IEA based on SOD2 (Hsa)
- il10.S (interleukin 10 S homeolog): implicated via orthology, IEA based on IL10 (Hsa) | marker via orthology, IEA based on IL10 (Hsa)
- mmp9.2.L (matrix metallopeptidase 9 gene 2 L homeolog): marker via orthology, IEA based on MMP9 (Hsa)
- pkp1.S (plakophilin 1 S homeolog): implicated via orthology, IEA based on PKP1 (Hsa)
- cyld.S (CYLD lysine 63 deubiquitinase S homeolog): implicated via orthology, IEA based on CYLD (Hsa)
- tp53.S (tumor protein p53 S homeolog): implicated via orthology, IEA based on TP53 (Hsa)
- actb.S (actin, beta S homeolog): implicated via orthology, IEA based on ACTB (Hsa)
- mmp2.S (matrix metallopeptidase 2 S homeolog): marker via orthology, IEA based on MMP2 (Hsa)
- actb.L (actin, beta L homeolog): implicated via orthology, IEA based on ACTB (Hsa)
- mmp9.S (matrix metallopeptidase 9 gene 1 S homeolog): marker via orthology, IEA based on MMP9 (Hsa)
- rasa1.S (RAS p21 protein activator (GTPase activating protein) 1 S homeolog): implicated via orthology, IEA based on RASA1 (Hsa)
- cxcl10.L (C-X-C motif chemokine ligand 10 L homeolog): marker via orthology, IEA based on CXCL10 (Hsa)
- ngfr.L (nerve growth factor receptor L homeolog): marker via orthology, IEA based on NGFR (Hsa)
- sod2.S (superoxide dismutase 2 S homeolog): implicated via orthology, IEA based on SOD2 (Hsa)
- ercc2.L (excision repair cross-complementation group 2 L homeolog): implicated via orthology, IEA based on ERCC2 (Hsa)
- pomp.S (proteasome maturation protein S homeolog): implicated via orthology, IEA based on POMP (Hsa)
- cav1.L (caveolin 1 L homeolog): implicated via orthology, IEA based on CAV1 (Hsa)
- fermt1.L (FERM domain containing kindlin 1 L homeolog): implicated via orthology, IEA based on FERMT1 (Hsa)
- ngfr.S (nerve growth factor receptor S homeolog): marker via orthology, IEA based on NGFR (Hsa)

Identifier: DOID:37
Synonyms: dermatoses; dermatosis; genodermatosis; skin and subcutaneous tissue disease; skin diseases; skin disorder
Parent terms: is a sensory system disease; is a integumentary system disease; is a Skin and Connective Tissue Diseases
Child terms with annotated genes: cutaneous lupus erythematosus (12); exanthem (4); Birt-Hogg-Dube syndrome (3); tyrosinemia type II (2); multiple cutaneous and mucosal venous malformations (2); autoimmune disease of skin and connective tissue (158); epidermal nevus (7); Frank-Ter Haar syndrome (2); pigmentation disease (151); dermatomyositis (40); allergic cutaneous vasculitis (2); granulomatosis with polyangiitis (11); sweat gland disease (36); keratosis (145); dermatitis (175); facial dermatosis (2); scalp dermatosis (12); lipomatosis (8); photosensitivity disease (15); breast disease (723); mastocytosis (6); nail disease (42); hair disease (172); eyelid disease (66); localized scleroderma (7); chronic ulcer of skin (15); rosacea (5); Infectious Skin Diseases (120); Acneiform Eruptions (17); Skin Abnormalities (331); Metabolic Skin Diseases (35); Eczematous Skin Diseases (96); Skin Neoplasms (145); Erythema (36); Genetic Skin Diseases (591); Papulosquamous Skin Diseases (121); sebaceous gland disease (23); vascular skin disease (143)
